Organism: Sus scrofa
Source: Gene Ontology annotations
Aspect: cellular component
Evidence codes: IEA electronic annotation

Genes annotated directly: part of, IEA (5):
SPTBN2, SPTB, SPTBN1, SPTA1, SPTBN4

GO term: spectrin
Membrane associated dimeric protein (240 and 220 kDa) of erythrocytes. Forms a complex with ankyrin, actin and probably other components of the membrane cytoskeleton, so that there is a mesh of proteins underlying the plasma membrane, potentially restricting the lateral mobility of integral proteins.
Identifier: GO:0008091
Parent terms: is a protein-containing complex; part of cortical actin cytoskeleton
